# Papillary thyroid carcinoma

Organism: Homo sapiens
Source: miEAA, MNDR precursor

microRNAs (56):
hsa-mir-221, hsa-mir-155, hsa-mir-30a, hsa-let-7b, hsa-mir-181a-2, hsa-let-7c, hsa-mir-663a, hsa-mir-181b-1, hsa-mir-101-1, hsa-mir-30b, hsa-mir-195, hsa-mir-183, hsa-mir-181b-2, hsa-mir-451a, hsa-mir-144, hsa-mir-181c, hsa-mir-613, hsa-mir-577, hsa-mir-4316, hsa-mir-1266, hsa-mir-122, hsa-mir-224, hsa-mir-146a, hsa-mir-497, hsa-mir-148a,
hsa-mir-34b, hsa-mir-146b, hsa-mir-98, hsa-mir-30d, hsa-mir-31, hsa-mir-181a-1, hsa-mir-34a, hsa-mir-16-1, hsa-mir-126, hsa-mir-26a-1, hsa-mir-29a, hsa-mir-187, hsa-let-7e, hsa-mir-3613, hsa-mir-130b, hsa-mir-137, hsa-mir-21, hsa-mir-5691, hsa-mir-30e, hsa-mir-622, hsa-mir-431, hsa-mir-139, hsa-mir-222, hsa-mir-181d, hsa-mir-4429,
hsa-mir-182, hsa-mir-30c-2, hsa-mir-205, hsa-mir-375, hsa-mir-384, hsa-mir-335
